Gene set: metergoline
Species: Homo sapiens
Database: Harmonizome dataset Guide to Pharmacology Chemical Ligands of Receptors
Link: http://www.guidetopharmacology.org/GRAC/LigandDisplayForward?ligandId=133
Set type: ligand (chemical)
Association: receptor-ligand (chemical) associations by expert curation
Measurement: association by literature curation

Genes (10):
- HTR1B (5-hydroxytryptamine receptor 1B)
- HTR1D (5-hydroxytryptamine receptor 1D)
- HTR1E (5-hydroxytryptamine receptor 1E)
- HTR1F (5-hydroxytryptamine receptor 1F)
- HTR2A (5-hydroxytryptamine receptor 2A)
- HTR2B (5-hydroxytryptamine receptor 2B)
- HTR2C (5-hydroxytryptamine receptor 2C)
- HTR5A (5-hydroxytryptamine receptor 5A)
- HTR6 (5-hydroxytryptamine receptor 6)
- HTR7 (5-hydroxytryptamine receptor 7)
